Phenotype: neural rod
Species: Danio rerio
Database: ZFIN single-gene phenotypes, by affected structure or process
Description: An intermediate stage in the development of the central nervous system present during the segmentation period; the neural rod is roughly cylindrical in shape, forms from the neural keel, and is not yet hollowed out into the neural tube.
Identifier: ZFA:0000133
Parent terms: is a anatomical entity; is a portion of tissue
Child terms with annotated genes: posterior neural rod (7); anterior neural rod (8); midbrain hindbrain boundary neural rod (4)
Aspect: zebrafish anatomy

Genes whose perturbation gives this phenotype (7):
- cdh2 (cadherin 2, type 1, N-cadherin (neuronal)): (shape) cdh2<r210/r210> ZDB-PUB-071210-3; (shape) cdh2<m117/+> ZDB-PUB-071210-3; (increased width) cdh2<fr7/fr7> ZDB-PUB-020716-24; 5 more
- lin7c (lin-7 cell polarity scaffold C): (increased width) AB + MO1-lin7c ZDB-PUB-090921-21; (decreased length) AB + MO1-lin7c ZDB-PUB-090921-21
- pard3ab (par-3 family cell polarity regulator alpha, b): (centrosome mislocalised) AB + MO1-pard3ab ZDB-PUB-100211-20; (axoneme irregular spatial pattern) AB + MO1-pard3ab ZDB-PUB-100211-20
- pcdh19 (protocadherin 19): (Y-shaped) WT + MO1-pcdh19 ZDB-PUB-090727-4; (disorganized) WT + MO1-pcdh19 ZDB-PUB-090727-4; (collapsed) WT + MO2-pcdh19 ZDB-PUB-090727-4; 5 more
- rcor1 (REST corepressor 1): (decreased amount) rcor1<sbu54/sbu54> ZDB-PUB-190714-6
- scrib (scribble planar cell polarity protein): (neuroepithelial cell disorganized) scrib<rw16/rw16> ZDB-PUB-110103-23
- vangl2 (VANGL planar cell polarity protein 2): (increased width) vangl2<tk50f/tk50f> ZDB-PUB-060124-10; (increased thickness) vangl2<tk50f/tk50f> ZDB-PUB-060124-10; (morphology) vangl2<tk50f/tk50f> ZDB-PUB-060124-10

Further genes annotated to more specific terms (14):
- bmp7a (bone morphogenetic protein 7a)
- rnf2 (ring finger protein 2)
- bmp2b (bone morphogenetic protein 2b)
- zfyve9a (zinc finger, FYVE domain containing 9a)
- fll
- fgf8a (fibroblast growth factor 8a)
- rgma (repulsive guidance molecule BMP co-receptor a)
- amer1 (APC membrane recruitment protein 1)
- myo1g (myosin IG)
- gpsm2 (G protein signaling modulator 2)
- coasy (Coenzyme A synthase)
- stag2b (STAG2 cohesin complex component b)
- ctnnb2 (catenin, beta 2)
- vrtn (vertebrae development associated)
